Gene set: sag
Organism: Homo sapiens
Source: Harmonizome dataset GeneRIF Biological Term Annotations
Set type: biological term
Association: gene-biological term associations from literature-supported statements describing functions of genes
Measurement: association by literature curation
The sensory ganglion of the ear. (See Anatomical Atlas entry for statoacoustic ganglion by T. Whitfield.) (Experimental Factor Ontology, EFO_0003543)

Genes (10):
- ABCC1 (ATP binding cassette subfamily C member 1 (ABCC1 blood group))
- CXCR3 (C-X-C motif chemokine receptor 3)
- CXCR5 (C-X-C motif chemokine receptor 5)
- HIF1A (hypoxia inducible factor 1 subunit alpha)
- KRAS (KRas proto-oncogene, GTPase)
- RBP3 (retinol binding protein 3)
- RLBP1 (retinaldehyde binding protein 1)
- RNF7 (ring finger protein 7)
- SAG (S-antigen visual arrestin)
- TRB (T cell receptor beta locus)
